Gene set: MP_ABNORMAL_RIGHT_LUNG_MORPHOLOGY
Species: Mus musculus
Database: MSigDB 2026.2.Mm, Mammalian Phenotype Ontology
Description: any structural anomaly of the part of the organ of respiration located on the right side of the body and consists of the caudal, cranial, middle and accessory lobes
Exact source: MP:0009570

Members (46):
- Invs (inversin)
- Foxf1 (forkhead box F1)
- Gli2 (GLI-Kruppel family member GLI2)
- Pcsk6 (proprotein convertase subtilisin/kexin type 6)
- Drc1 (dynein regulatory complex subunit 1)
- Mns1 (meiosis-specific nuclear structural protein 1)
- Ccdc39 (coiled-coil domain containing 39)
- Mgrn1 (mahogunin, ring finger 1)
- Unk (unkempt family zinc finger)
- Lefty1 (left right determination factor 1)
- H13 (histocompatibility 13)
- Daw1 (dynein assembly factor with WDR repeat domains 1)
- Dand5 (DAN domain family member 5, BMP antagonist)
- Ccdc40 (coiled-coil domain containing 40)
- Rpgrip1l (Rpgrip1-like)
- Ap1b1 (adaptor protein complex AP-1, beta 1 subunit)
- Pierce1 (piercer of microtubule wall 1)
- Adamts18 (ADAM metallopeptidase with thrombospondin type 1 motif 18)
- Dnaaf3 (dynein, axonemal assembly factor 3)
- Ift140 (intraflagellar transport 140)
- Nog (noggin)
- B9d2 (B9 protein domain 2)
- Zfpm2 (zinc finger protein, multitype 2)
- Dynll1 (dynein light chain LC8-type 1)
- Morc2a (microrchidia 2A)
- Cfap53 (cilia and flagella associated protein 53)
- Atmin (ATM interactor)
- Tbc1d32 (TBC1 domain family, member 32)
- Ift25 (intraflagellar transport 25)
- Frem1 (Fras1 related extracellular matrix protein 1)
- Gli3 (GLI-Kruppel family member GLI3)
- Zic3 (zinc finger protein of the cerebellum 3)
- Dnai1 (dynein axonemal intermediate chain 1)
- Pkd2 (polycystin 2, transient receptor potential cation channel)
- Fgfr2 (fibroblast growth factor receptor 2)
- Dnah5 (dynein, axonemal, heavy chain 5)
- Hhip (Hedgehog-interacting protein)
- Fras1 (Fraser extracellular matrix complex subunit 1)
- Adcy9 (adenylate cyclase 9)
- Lama5 (laminin, alpha 5)
- Mks1 (MKS transition zone complex subunit 1)
- Itga8 (integrin alpha 8)
- Chtop (chromatin target of PRMT1)
- Sh3pxd2a (SH3 and PX domains 2A)
- Col4a2 (collagen, type IV, alpha 2)
- Dnah11 (dynein, axonemal, heavy chain 11)
